# response to magnesium ion

Organism: Bos taurus
Source: Gene Ontology annotations
Aspect: biological process
Evidence codes: IEA electronic annotation

Any process that results in a change in state or activity of a cell or an organism (in terms of movement, secretion, enzyme production, gene expression, etc.) as a result of a magnesium ion stimulus.

Genes annotated directly (3):
- KCNIP3 (potassium voltage-gated channel interacting protein 3): involved in, IEA
- SNCA (synuclein alpha): involved in, IEA
- THBS1 (thrombospondin 1): involved in, IEA

Further genes annotated to more specific terms (2):
- FBP1 (fructose-bisphosphatase 1)
- SLC41A1 (solute carrier family 41 member 1)

Identifier: GO:0032026
Parent terms: is a response to metal ion
Child terms with annotated genes: cellular response to magnesium ion (2)
